MSANTD1 (Myb/SANT DNA binding domain containing 1)
Homo sapiens, ChEA3 tissue library, lymphatic

Content: genes co-expressed with the factor in samples of this tissue

Co-expressed genes (300):
TMEM78, METTL21A, SPMIP5, ZDHHC4P1, MORN1, VMAC, C15orf40, TSSC2, PPIAL4G, RP11-492D6.3, PABPC1P11, GRK6P1, ELOCP31, UQCRHL, KRTAP9-6, GPR52, STKLD1, AL354828.2, RP11-12J10.3, AC109486.1, SLC28A2, RHD, MS4A10, GOLGA6L22, ZNF90P1,
RAD9B, POU5F1B, PRORY, XKR6, ATP1B4, ODCP, C2CD3, AMER3, RAD17P2, RP11-44D5.1, RP11-192H23.4, PNPLA1, PRLHR, PDE6A, RHBDF2, RPL7AP15, RP1-34L19.1, NOS1, PRR27, CTC-281F24.3, DND1P1, MTATP6P27, PTK6, RPS12P26, SLC22A20P,
ZBTB12BP, RPS20P22, NPAP1P4, C4orf36, ELK2AP, AC016712.1, CYSLTR1, RP11-624J6.2, SLC24A2, PLA2G4D, DDX50P1, KRT18P57, RP11-804M7.1, SNTN, PPP5D1P, CYP4F8, SH2D6, METTL22, ANKRD39, ZFP42, MOG, BCAS4, ADGRF2P, FMNL3, AC022182.2,
HINT1P1, MAST3, FP325331.1, OR52P1, ANKMY1, ZNF506, ZNF396, CCDC158, SRRM2, RP11-805L22.2, CIBAR1P2, ZNF66, CIITA, CACNG8, MYH7B, STAG3L2, CTD-2666L21.2, RIMKLBP2, YWHAQP5, PRMT1P1, RP11-570L14.1, OR6R2P, HINFP, SH2D3A, RHEBP3,
OR13I1P, WDFY4, SLC2A11, XXBAC-BCX105G6.12, SNX22, TLE3, RPS6P20, IARS2P1, BORCS8, CA6, FNDC9, GP6, TNRC6B, NPIPB9, OGG1, AC005281.1, SLC23A3, RP11-231P20.2, RP11-444E17.6, PSMD10P2, MTCO1P51, CFAP97D1, MTCO1P54, INPP5D, C2orf81,
CELP, RP11-159H10.4, BLOC1S6, MOBP, FRRS1L, SLC4A5, MICAL3, WNT9B, DISP2, RP11-362F19.2, U51561.1, RNF222, CIROZ, OXT, SAG, GSDMA, MEIOC, RP11-730A19.5, RP11-358L22.2, MRPS17P1, AC083862.6, LCA5L, MINAR2, CTC-543D15.1, RP11-235E17.2,
HLA-DQA1, NPAP1P3, RP11-324H7.1, ZRSR2P1, HSP90AB7P, OR4F13P, IZUMO1, RP11-503N18.5, CTD-2521M24.4, RP11-586D19.1, FUT2, RP1-168P16.3, ZNF7, PTBP1P, TBC1D22A, RP11-474L11.5, FBXO40, ESRRAP1, ORC4, LRRC18, PRAG1, DDX11L16, RP11-229P13.2, VPS26BP1, SPATC1,
NLRP8, TNFRSF13C, MTND1P10, TMEM80, MIDEAS, CDHR4, SLIRP-OT1, ADAM28, SP110, DYDC1, B3GALT4, TMC6, RHBG, SPDYE11, RP11-644F5.10, SLC38A9, MOGAT3, SLC25A5P2, FSCN2, ALOX12, RP11-815I9.3, SAMD11P1, ZNF527, RP11-553L6.3, FOXL2NB,
KCNA7, CYB5R5, RP11-162A12.3, VWA5B1, CATSPERG, SPDYE3, ZNF568, DNHD1, HTN3, ZNF793, RP11-77H9.1, ZNF226, RP13-1056D16.2, CEACAM22P, HNRNPA1P49, RP11-307A17.2, RP11-44M6.3, CTA-150C2.20, VSX1, RP11-555K12.2, RAPGEF1, SLC35E3, ATP9B, AC008686.1, BTBD18,
POU6F2, RP11-438N5.2, MPV17L, NPAP1P6, MORC4, PCDHB1, ITPR1, CCDC141, SLC60A2, ZKSCAN3, ZDHHC24, NUTM2G, AP002381.2, PLEKHG7, RP11-512N21.1, AFF3, ZNF333, POLR2J3, RNF44, RP11-346I3.2, CARNS1, RPL32P3, DBNL, ANKRD62, TTC21A,
ITSN2, MAS1, TSLIG3C, WDR17, OR7E94P, TUT4, ARID1B, TRAF5, ICA1L, TMEM266, CA15P1, LRRC37A4P, PRSS40A, C1orf141, PXMP4, RP11-144C15.2, ATP5MC2P3, AC017035.2, C5orf63, ZNF660, PCSK7, RP11-325E14.5, CTD-2542C24.2, ZNF233, KMT2D,
CTB-133G6.1, XKR9, CFAP299, DENND3, C17orf75, MSH5, ORAI2, ZNF26, ABHD1, POU5F2, AC105342.1, SPACA9, ANKRD44, TTC34, L2HGDH, PPM1K, SEC14L5, NSUN4, RP11-33O4.2, KANSL1, RP11-58A11.2, STAC2, SHISA8, AVPR2, MS4A4E
